Organism: Xenopus tropicalis
Source: Alliance of Genome Resources disease annotations
Evidence codes: IEA electronic annotation

Associated genes (1):
- pycr1 (pyrroline-5-carboxylate reductase family, member 1): implicated via orthology, IEA based on PYCR1 (Hsa)

Disease: autosomal recessive cutis laxa type IIIB
An autosomal recessive cutis laxa type III that has material basis in homozygous or compound heterozygous mutation in the PYCR1 gene on chromosome 17q25.
Identifier: DOID:0070138
Synonyms: ARCL3B; De Barsy syndrome B
Parent terms: is a autosomal recessive cutis laxa type III
